nhr-28 (Nuclear hormone receptor family member nhr-28)
Caenorhabditis elegans, TransmiR v3, ChIP-seq

Level 1: binding at a predicted promoter (52):
cel-mir-238, cel-mir-51, cel-mir-2211, cel-mir-5595, cel-mir-356a, cel-mir-2221, cel-mir-249, cel-mir-354, cel-mir-52, cel-mir-4929, cel-mir-1830, cel-mir-4805, cel-mir-53, cel-mir-48, cel-mir-63, cel-mir-84, cel-mir-8211, cel-mir-8192, cel-mir-8202, cel-mir-8190, cel-mir-82, cel-mir-270, cel-mir-5549, cel-mir-2210, cel-mir-8186-1,
cel-mir-8206, cel-mir-246, cel-mir-1829b, cel-mir-4814, cel-mir-62, cel-mir-5550, cel-mir-86, cel-mir-77, cel-mir-254, cel-mir-49, cel-mir-2218a, cel-mir-230, cel-lin-4, cel-mir-241, cel-mir-1824, cel-mir-80, cel-mir-34, cel-mir-243, cel-mir-269, cel-mir-73, cel-mir-2216, cel-mir-2217b-3, cel-mir-800, cel-mir-70, cel-mir-74,
cel-mir-58a, cel-mir-47

Level 2: binding at a promoter supported by high-throughput data (12):
- cel-let-7
- cel-mir-2215
- cel-mir-229
- cel-mir-54
- cel-mir-55
- cel-mir-5551
- cel-mir-56
- cel-mir-60
- cel-mir-64
- cel-mir-65
- cel-mir-66
- cel-mir-8186-2
